# regulation of MAP kinase activity (GO:0043405)

Organism: Drosophila melanogaster
Source: FlyEnrichr library GO Biological Process GeneRIF Predicted zscore
Set type: genes predicted for the term from their co-expression with genes already linked to it

Genes (19):
- Nup154 (Nucleoporin 154kD)
- emb (embargoed)
- Lam (Lamin)
- Map205 (Microtubule-associated protein 205)
- SMC1 (Structural maintenance of chromosomes 1)
- Src42A (Src oncogene at 42A)
- Ge-1 (Ge-1)
- cnk (connector enhancer of ksr)
- Rok (Rho kinase)
- mop (myopic)
- aop (anterior open)
- Sym (Symplekin)
- Akap200 (A kinase anchor protein 200)
- Klp61F (Kinesin-like protein at 61F)
- Vang (Van Gogh)
- rod (rough deal)
- pav (pavarotti)
- pds5 (precocious dissociation of sisters 5)
- Spc105R (Spc105-related)
